# DNA topological change (GO:0006265)

Organism: Homo sapiens
Source: miEAA, GO Annotations indirect mature

microRNAs (283):
hsa-let-7a-2-3p, hsa-let-7a-3p, hsa-let-7b-3p, hsa-let-7b-5p, hsa-let-7c-3p, hsa-let-7e-5p, hsa-let-7f-1-3p, hsa-let-7g-3p, hsa-let-7g-5p, hsa-miR-100-5p, hsa-miR-106a-3p, hsa-miR-106a-5p, hsa-miR-106b-5p, hsa-miR-1179, hsa-miR-1183, hsa-miR-1200, hsa-miR-122-3p, hsa-miR-1226-3p, hsa-miR-1228-3p, hsa-miR-1236-3p, hsa-miR-1237-3p, hsa-miR-1247-3p, hsa-miR-1248, hsa-miR-127-5p, hsa-miR-1277-5p,
hsa-miR-1278, hsa-miR-1281, hsa-miR-129-5p, hsa-miR-1290, hsa-miR-1304-3p, hsa-miR-1307-3p, hsa-miR-130a-5p, hsa-miR-135a-5p, hsa-miR-135b-5p, hsa-miR-139-5p, hsa-miR-141-5p, hsa-miR-142-3p, hsa-miR-1468-3p, hsa-miR-148a-3p, hsa-miR-148b-3p, hsa-miR-150-5p, hsa-miR-153-3p, hsa-miR-153-5p, hsa-miR-17-5p, hsa-miR-181a-5p, hsa-miR-181b-5p, hsa-miR-181d-5p, hsa-miR-183-3p, hsa-miR-186-3p, hsa-miR-186-5p,
hsa-miR-187-5p, hsa-miR-18a-3p, hsa-miR-190a-3p, hsa-miR-191-3p, hsa-miR-1911-3p, hsa-miR-1913, hsa-miR-192-5p, hsa-miR-193a-3p, hsa-miR-193b-3p, hsa-miR-1976, hsa-miR-200a-3p, hsa-miR-203a-3p, hsa-miR-205-5p, hsa-miR-20a-3p, hsa-miR-20a-5p, hsa-miR-20b-5p, hsa-miR-21-5p, hsa-miR-212-5p, hsa-miR-215-5p, hsa-miR-218-5p, hsa-miR-219a-1-3p, hsa-miR-22-3p, hsa-miR-222-3p, hsa-miR-223-5p, hsa-miR-2355-5p,
hsa-miR-23a-3p, hsa-miR-23b-3p, hsa-miR-23c, hsa-miR-24-3p, hsa-miR-26b-5p, hsa-miR-300, hsa-miR-302a-3p, hsa-miR-302b-3p, hsa-miR-302b-5p, hsa-miR-302c-3p, hsa-miR-302d-3p, hsa-miR-302d-5p, hsa-miR-302e, hsa-miR-302f, hsa-miR-3119, hsa-miR-3123, hsa-miR-3152-3p, hsa-miR-3160-3p, hsa-miR-3174, hsa-miR-3177-5p, hsa-miR-3180-5p, hsa-miR-320a-3p, hsa-miR-324-3p, hsa-miR-328-3p, hsa-miR-329-3p,
hsa-miR-33a-5p, hsa-miR-34a-5p, hsa-miR-3606-5p, hsa-miR-3609, hsa-miR-3613-3p, hsa-miR-3614-3p, hsa-miR-362-3p, hsa-miR-3622a-3p, hsa-miR-3622b-3p, hsa-miR-3668, hsa-miR-3677-5p, hsa-miR-3680-3p, hsa-miR-372-3p, hsa-miR-373-3p, hsa-miR-374a-5p, hsa-miR-374c-3p, hsa-miR-381-3p, hsa-miR-3919, hsa-miR-3924, hsa-miR-3928-5p, hsa-miR-3941, hsa-miR-4252, hsa-miR-4275, hsa-miR-4279, hsa-miR-4284,
hsa-miR-4324, hsa-miR-4325, hsa-miR-4328, hsa-miR-4424, hsa-miR-4433b-3p, hsa-miR-4436a, hsa-miR-4452, hsa-miR-4460, hsa-miR-4485-5p, hsa-miR-4487, hsa-miR-4509, hsa-miR-450b-3p, hsa-miR-450b-5p, hsa-miR-452-3p, hsa-miR-4524b-3p, hsa-miR-4638-5p, hsa-miR-4645-5p, hsa-miR-4668-3p, hsa-miR-4668-5p, hsa-miR-4673, hsa-miR-4682, hsa-miR-4684-5p, hsa-miR-4691-5p, hsa-miR-4699-3p, hsa-miR-4707-3p,
hsa-miR-4712-5p, hsa-miR-4722-3p, hsa-miR-4724-5p, hsa-miR-4727-3p, hsa-miR-4731-5p, hsa-miR-4733-3p, hsa-miR-4742-5p, hsa-miR-4744, hsa-miR-4757-5p, hsa-miR-4766-3p, hsa-miR-4768-5p, hsa-miR-4772-3p, hsa-miR-4778-3p, hsa-miR-4789-5p, hsa-miR-4793-3p, hsa-miR-4793-5p, hsa-miR-4796-3p, hsa-miR-4797-5p, hsa-miR-4798-5p, hsa-miR-484, hsa-miR-493-5p, hsa-miR-495-3p, hsa-miR-5000-3p, hsa-miR-5011-5p, hsa-miR-507,
hsa-miR-5089-5p, hsa-miR-511-3p, hsa-miR-512-3p, hsa-miR-5193, hsa-miR-5196-3p, hsa-miR-519d-3p, hsa-miR-520a-3p, hsa-miR-520b-3p, hsa-miR-520c-3p, hsa-miR-520d-3p, hsa-miR-520d-5p, hsa-miR-520e-3p, hsa-miR-520g-3p, hsa-miR-520h, hsa-miR-524-5p, hsa-miR-526b-3p, hsa-miR-544b, hsa-miR-548a-3p, hsa-miR-548ae-3p, hsa-miR-548ah-3p, hsa-miR-548ah-5p, hsa-miR-548aj-3p, hsa-miR-548am-3p, hsa-miR-548aq-3p, hsa-miR-548ar-3p,
hsa-miR-548av-3p, hsa-miR-548az-3p, hsa-miR-548az-5p, hsa-miR-548c-3p, hsa-miR-548e-3p, hsa-miR-548f-3p, hsa-miR-548j-3p, hsa-miR-548l, hsa-miR-548n, hsa-miR-548p, hsa-miR-548t-5p, hsa-miR-548u, hsa-miR-548x-3p, hsa-miR-557, hsa-miR-5571-5p, hsa-miR-558, hsa-miR-5580-3p, hsa-miR-5589-5p, hsa-miR-561-3p, hsa-miR-5688, hsa-miR-5692a, hsa-miR-5701, hsa-miR-571, hsa-miR-582-5p, hsa-miR-595,
hsa-miR-603, hsa-miR-6072, hsa-miR-619-5p, hsa-miR-633, hsa-miR-642a-3p, hsa-miR-642b-3p, hsa-miR-648, hsa-miR-6506-5p, hsa-miR-6512-3p, hsa-miR-6513-5p, hsa-miR-6514-3p, hsa-miR-6515-3p, hsa-miR-652-3p, hsa-miR-660-3p, hsa-miR-670-3p, hsa-miR-6720-5p, hsa-miR-6727-3p, hsa-miR-6728-5p, hsa-miR-6741-3p, hsa-miR-6744-3p, hsa-miR-6747-3p, hsa-miR-6749-3p, hsa-miR-6753-5p, hsa-miR-6778-3p, hsa-miR-6790-3p,
hsa-miR-6791-3p, hsa-miR-6792-3p, hsa-miR-6798-5p, hsa-miR-6806-3p, hsa-miR-6807-5p, hsa-miR-6809-3p, hsa-miR-6809-5p, hsa-miR-6821-3p, hsa-miR-6829-3p, hsa-miR-6833-3p, hsa-miR-6849-3p, hsa-miR-6868-3p, hsa-miR-6869-5p, hsa-miR-6870-3p, hsa-miR-6878-3p, hsa-miR-6881-3p, hsa-miR-6890-3p, hsa-miR-6891-3p, hsa-miR-6894-3p, hsa-miR-7-1-3p, hsa-miR-7-2-3p, hsa-miR-7-5p, hsa-miR-708-5p, hsa-miR-7161-5p, hsa-miR-769-3p,
hsa-miR-770-5p, hsa-miR-8084, hsa-miR-8485, hsa-miR-877-3p, hsa-miR-891b, hsa-miR-92a-3p, hsa-miR-93-5p, hsa-miR-98-3p
